regulation of cysteine-type endopeptidase activity involved in apoptotic process
Homo sapiens, miEAA, miRPathDB GO Biological process mature

microRNAs (36):
- hsa-let-7c-5p
- hsa-miR-106a-5p
- hsa-miR-125a-5p
- hsa-miR-125b-5p
- hsa-miR-126-3p
- hsa-miR-128-1-5p
- hsa-miR-130a-3p
- hsa-miR-133a-3p
- hsa-miR-133b
- hsa-miR-138-5p
- hsa-miR-143-3p
- hsa-miR-145-5p
- hsa-miR-146a-5p
- hsa-miR-148a-3p
- hsa-miR-199a-3p
- hsa-miR-199a-5p
- hsa-miR-200a-3p
- hsa-miR-200b-3p
- hsa-miR-200c-3p
- hsa-miR-21-5p
- hsa-miR-214-3p
- hsa-miR-22-3p
- hsa-miR-221-3p
- hsa-miR-23a-3p
- hsa-miR-29a-3p
- hsa-miR-302a-5p
- hsa-miR-323a-3p
- hsa-miR-34a-3p
- hsa-miR-34a-5p
- hsa-miR-3617-5p
- hsa-miR-376c-3p
- hsa-miR-429
- hsa-miR-451a
- hsa-miR-625-3p
- hsa-miR-641
- hsa-miR-92a-2-5p
